Set: Trisomy 1 mosaicism
Species: Homo sapiens
Database: Enrichr library Rare Diseases AutoRIF ARCHS4 Predictions
Set type: genes associated with a disease
Resource: https://amp.pharm.mssm.edu/geneshot/

Genes (200):
SYT7, SMARCC2, SFPQ, ADGRB2, ACACA, UBTF, WASF3, CTNND1, PRKDC, HECTD4, SUPT6H, HS6ST1, FAM131B, PRPF8, PRRC2B, ILF3, PAFAH1B1, KIF1A, KMT2A, VAV2, SREBF2, ADGRL1, HERC2, GALNT17, DYNLL2,
GNB1, DAB2IP, PLCG1, ADGRL2, NLGN2, PTMS, COBL, SALL2, ARHGEF11, CAMSAP2, DOCK3, SPAG9, POGZ, ATN1, ARHGEF12, TRRAP, SRRM2, HUWE1, CELSR3, HCFC1, DCLK1, XPO1, USP22, UBR5, TCF20,
AP3D1, FAM168A, ARHGAP21, B4GALNT4, NSD1, CADM4, CIC, KIF1B, GNAO1, NCKAP1, NAV2, CELSR2, FADS2, BSN, CDC42BPB, UBFD1, ZNF664, ATP9A, B3GAT1, VANGL2, SPTBN2, ATRN, NFE2L1, GPR107, EHMT1,
GSK3B, GLDC, SMG1, HTT, PANK3, HNRNPU, ANK2, DVL3, ATXN7L3, RABGAP1, KALRN, ARF3, FBXL19, NUMA1, MTSS2, TNRC6A, LRIG1, DLG4, KDM3B, GPRC5B, DAG1, ADAM22, YLPM1, ARID1A, SMARCD1,
TJP1, LSS, TNPO2, ABL1, RIMS3, HIPK2, NEO1, DDR1, ZMIZ1, SMAD4, RCOR2, CACNG7, MEGF8, FMNL2, SEMA6A, ZNF609, MACF1, OLFM2, MPRIP, GABBR1, UBR4, MCM3AP, LMTK2, RCC2, SKI,
ZC3H7B, PRR12, SBF1, DDB1, ZFYVE9, KHSRP, GTF2I, NSD2, SRCAP, MICAL3, CTIF, CNOT1, NCOR2, SOCS7, PODXL, GCN1, DYNC1H1, RERE, EP300, BCL9, MYH10, SPTAN1, MTOR, APP, LMNB1,
CNOT12, AFF4, MDN1, DPYSL3, CCDC85C, MTCL2, PKD1, EIF4G3, FGFR1, UNC13A, SPTBN1, PTPRS, EP400, ZCCHC14, ACVR1B, AFDN, SCD5, CKAP5, TRIM28, SYNGAP1, CHD4, SNRNP200, FAM168B, TAOK1, AGAP1,
CLIP2, QKI, TRIO, GTF3C1, PHRF1, PTPN11, PDZD4, WDFY3, WNK1, LLGL1, LARP1, AKAP11, NACC1, YWHAG, PPP3R1, PRRC2A, GRIK5, CCAR2, DDX17, POLR2A, ARHGAP35, GTF2IP4, SCRN1, ZBTB12, LRP6
